Gene list: Cytosolic sensors of pathogen-associated DNA
Species: Homo sapiens
Database: Harmonizome dataset Reactome Pathways 2014
Link: http://www.reactome.org/PathwayBrowser/#/R-HSA-1834949
Set type: pathway

Genes (66):
- AGER (advanced glycosylation end-product specific receptor)
- APP (amyloid beta precursor protein)
- CGAS (cyclic GMP-AMP synthase)
- CHUK (component of inhibitor of nuclear factor kappa B kinase complex)
- CRCP (CGRP receptor component)
- CREBBP (CREB binding lysine acetyltransferase)
- CTNNB1 (catenin beta 1)
- DDX41 (DEAD-box helicase 41)
- DHX36 (DEAH-box helicase 36)
- DHX9 (DExH-box helicase 9)
- DTX4 (deltex E3 ubiquitin ligase 4)
- EP300 (EP300 lysine acetyltransferase)
- HMGB1 (high mobility group box 1)
- IFI16 (interferon gamma inducible protein 16)
- IKBKB (inhibitor of nuclear factor kappa B kinase subunit beta)
- IKBKG (inhibitor of nuclear factor kappa B kinase regulatory subunit gamma)
- IRF3 (interferon regulatory factor 3)
- IRF7 (interferon regulatory factor 7)
- LRRFIP1 (LRR binding FLII interacting protein 1)
- MRE11 (MRE11 double strand break repair nuclease)
- MYD88 (MYD88 innate immune signal transduction adaptor)
- NFKB1 (nuclear factor kappa B subunit 1)
- NFKB2 (nuclear factor kappa B subunit 2)
- NFKBIA (NFKB inhibitor alpha)
- NFKBIB (NFKB inhibitor beta)
- NLRP4 (NLR family pyrin domain containing 4)
- POLR1C (RNA polymerase I and III subunit C)
- POLR1D (RNA polymerase I and III subunit D)
- POLR2E (RNA polymerase II, I and III subunit E)
- POLR2F (RNA polymerase II, I and III subunit F)
- POLR2H (RNA polymerase II, I and III subunit H)
- POLR2K (RNA polymerase II, I and III subunit K)
- POLR2L (RNA polymerase II, I and III subunit L)
- POLR3A (RNA polymerase III subunit A)
- POLR3B (RNA polymerase III subunit B)
- POLR3C (RNA polymerase III subunit C)
- POLR3D (RNA polymerase III subunit D)
- POLR3E (RNA polymerase III subunit E)
- POLR3F (RNA polymerase III subunit F)
- POLR3G (RNA polymerase III subunit G)
- POLR3GL (RNA polymerase III subunit GL)
- POLR3H (RNA polymerase III subunit H)
- POLR3K (RNA polymerase III subunit K)
- PRKDC (protein kinase, DNA-activated, catalytic subunit)
- RELA (RELA proto-oncogene, NF-kB subunit)
- RIPK1 (receptor interacting serine/threonine kinase 1)
- RIPK3 (receptor interacting serine/threonine kinase 3)
- RPS27A (ribosomal protein S27a)
- S100A12 (S100 calcium binding protein A12)
- S100B (S100 calcium binding protein B)
- SAA1 (serum amyloid A1)
- STAT6 (signal transducer and activator of transcription 6)
- STING1 (stimulator of interferon response cGAMP interactor 1)
- TBK1 (TANK binding kinase 1)
- TICAM1 (TIR domain containing adaptor molecule 1)
- TLR3 (toll like receptor 3)
- TREX1 (three prime repair exonuclease 1)
- TRIM21 (tripartite motif containing 21)
- TRIM32 (tripartite motif containing 32)
- TRIM56 (tripartite motif containing 56)
- UBA52 (ubiquitin A-52 residue ribosomal protein fusion product 1)
- UBB (ubiquitin B)
- UBC (ubiquitin C)
- XRCC5 (X-ray repair cross complementing 5)
- XRCC6 (X-ray repair cross complementing 6)
- ZBP1 (Z-DNA binding protein 1)
